SNORD19B (Homo sapiens): relations recorded in curated interaction databases

SNORD19B interacts with DDX3X (BioGRID) [PMID 34445801].